# sugar-phosphatase activity

Organism: Arabidopsis thaliana
Source: Gene Ontology annotations
Aspect: molecular function
Evidence codes: IBA biological aspect of ancestor; IDA direct assay

Catalysis of the reaction: sugar phosphate + H2O = sugar + phosphate.

Genes annotated directly (3):
- AT2G38740 (Haloacid dehalogenase-like hydrolase (HAD) superfamily protein): enables, IDA PMID:23179445; IDA PMID:31601035; IBA
- GS1 (Haloacid dehalogenase-like hydrolase (HAD) superfamily protein): enables, IDA PMID:31601035
- LSF2 (dual specificity protein phosphatase (DsPTP1) family protein): enables, IDA PMID:22100529

Further genes annotated to more specific terms (22):
- F2KP (fructose-2,6-bisphosphatase)
- TPPF (Haloacid dehalogenase-like hydrolase (HAD) superfamily protein)
- FBP (Inositol monophosphatase family protein)
- TPPC (Haloacid dehalogenase-like hydrolase (HAD) superfamily protein)
- TPPB (trehalose-6-phosphate phosphatase)
- SPP1
- TPPJ (Haloacid dehalogenase-like hydrolase (HAD) superfamily protein)
- SBPASE (sedoheptulose-bisphosphatase)
- HCEF1 (high cyclic electron flow 1)
- TPPG (Haloacid dehalogenase-like hydrolase (HAD) superfamily protein)
- TPPH (Haloacid dehalogenase-like hydrolase (HAD) superfamily protein)
- AT2G35840 (Sucrose-6F-phosphate phosphohydrolase family protein)
- TPPI (Haloacid dehalogenase-like hydrolase (HAD) superfamily protein)
- AT3G54270 (sucrose-6F-phosphate phosphohydrolase family protein)
- VTC4 (Inositol monophosphatase family protein)
- TPPD (Haloacid dehalogenase-like hydrolase (HAD) superfamily protein)
- AT5G64380 (Inositol monophosphatase family protein)
- SPP2 (sucrose-6F-phosphate phosphohydrolase 2)
- TPPE (Haloacid dehalogenase-like hydrolase (HAD) superfamily protein)
- ATTPPA (Haloacid dehalogenase-like hydrolase (HAD) superfamily protein)
- IMPL2 (inositol monophosphatase family protein)
- ATTPS6 (UDP-Glycosyltransferase / trehalose-phosphatase family protein)

Identifier: GO:0050308
Synonyms: sugar-phosphate phosphatase activity; sugar-phosphate phosphohydrolase activity
Parent terms: is a carbohydrate phosphatase activity
Child terms with annotated genes: 2-deoxyglucose-6-phosphatase activity (1); fructose-2,6-bisphosphate 2-phosphatase activity (1); trehalose-phosphatase activity (11); fructose 1,6-bisphosphate 1-phosphatase activity (4); sucrose-phosphate phosphatase activity (4); sugar-terminal-phosphatase activity (1); galactose-1-phosphate phosphatase activity (2)
